Gene set: Alkaline phosphatase measurement
Species: Homo sapiens
Database: Enrichr library DisGeNET
Set type: genes associated with a disease
Resource: https://www.disgenet.org

Genes (14):
ABCB11, ABHD12, ABO, ADAMTS13, C12orf43, FADS2, FUT2, GGT1, GPLD1, JMJD1C, LTF, PDZRN4, PNPLA3, ST3GAL4
